Organism: Mus musculus
Source: miEAA, GO Annotations indirect mature

microRNAs (105):
mmu-miR-292a-5p mmu-miR-7a-5p mmu-miR-1904 mmu-miR-338-3p mmu-miR-5101 mmu-miR-466a-5p mmu-miR-466a-3p mmu-miR-466e-5p mmu-miR-10a-5p mmu-miR-451a mmu-miR-544-3p mmu-miR-30e-5p mmu-miR-1895 mmu-miR-34a-5p mmu-miR-362-5p mmu-miR-669b-5p mmu-miR-669f-3p mmu-miR-204-5p mmu-miR-5113 mmu-miR-741-3p mmu-miR-509-5p mmu-miR-17-5p mmu-miR-188-3p mmu-miR-511-3p mmu-miR-410-3p
mmu-miR-130a-3p mmu-miR-541-5p mmu-miR-495-3p mmu-miR-1187 mmu-miR-106b-5p mmu-miR-3082-5p mmu-miR-3572-3p mmu-miR-20b-5p mmu-miR-466l-5p mmu-miR-544-5p mmu-miR-467g mmu-miR-1198-5p mmu-miR-712-5p mmu-miR-5135 mmu-miR-425-5p mmu-miR-19b-3p mmu-miR-721 mmu-miR-24-3p mmu-miR-301a-3p mmu-miR-3098-3p mmu-miR-124-3p mmu-miR-758-3p mmu-miR-466d-5p mmu-miR-291b-3p mmu-miR-208a-5p
mmu-miR-466i-3p mmu-miR-145a-5p mmu-miR-106a-5p mmu-miR-9-5p mmu-miR-1955-3p mmu-miR-200b-3p mmu-miR-146b-5p mmu-miR-466k mmu-miR-466p-5p mmu-miR-129-5p mmu-miR-290a-5p mmu-miR-362-3p mmu-miR-546 mmu-miR-20a-5p mmu-miR-466i-5p mmu-miR-3097-3p mmu-miR-93-5p mmu-miR-344d-3p mmu-miR-539-5p mmu-miR-223-3p mmu-miR-301b-3p mmu-miR-1192 mmu-miR-26a-5p mmu-miR-138-5p mmu-miR-297b-3p
mmu-miR-217-5p mmu-miR-340-5p mmu-miR-19a-3p mmu-miR-136-5p mmu-miR-323-3p mmu-miR-10b-5p mmu-miR-22-3p mmu-miR-130b-3p mmu-miR-132-3p mmu-miR-467f mmu-miR-7b-5p mmu-miR-199a-5p mmu-miR-717 mmu-miR-339-5p mmu-miR-466d-3p mmu-miR-344e-3p mmu-miR-590-3p mmu-miR-143-3p mmu-miR-674-5p mmu-miR-466e-3p mmu-miR-200a-3p mmu-miR-29b-3p mmu-miR-3473d mmu-miR-203-3p mmu-miR-329-3p
mmu-miR-3057-3p mmu-miR-871-5p mmu-miR-195a-5p mmu-miR-706 mmu-miR-466l-3p

microRNA set: enzyme activator activity (GO:0008047)
